# hypermanganesemia with dystonia 2

Organism: Homo sapiens
Source: Rat Genome Database disease ontology annotations
Evidence codes: IAGP association of genotype and phenotype

A hypermanganesemia with dystonia that is characterized predominantly by loss of motor milestones in the first years of life and has material basis in homozygous mutation in the SLC39A14 gene on chromosome 8p21.

Genes annotated directly (1):
- SLC39A14 (solute carrier family 39 member 14): IAGP from ClinVar; IAGP from OMIM; IAGP from ClinVar PMID:25741868; 1 more

Identifier: DOID:0080537
Synonyms: HMNDYT2
Parent terms: is a hypermanganesemia with dystonia
